ZNF274 (zinc finger protein 274)
Homo sapiens, ChEA3, ARCHS4 co-expression library

Content: the 300 genes whose expression follows the factor's most closely across public RNA-seq samples

Co-expressed genes (300):
POLR2J3, DNAJC19P2, PPP1R15A, ZNF713, YWHAG, ARF3, NPTN, CATIP, EIF1, RAD23B, DUSP28, AP4S1, IPO7, ICOSLG, NIBAN3, NCKAP1, SPDYE16, ZC3H12D, LY6G5B, CDC42BPB, NLRP12, GTF2IRD2, CLTC, C5AR2, CLN3,
ZBTB8B, CA5A, NFE2L1, THY1, RILPL2, CATSPERG, TSLIG3C, POLR2J2, GNG12, ZNF430, ZNF844, STAG3L3, PKD1L2, TMEM266, TRIM73, ZNF785, FAM227A, RDH13, SPDYE21, LAMB1, APP, RRP7BP, OLA1P3, CORO7, TM9SF3,
ITGB5, CDK2AP1, FCRL2, DSTN, PROSER3, AP1M1, TMEM134, HINFP, MLEC, ZNF793, BPNT2, HDLBP, NUGGC, NCS1, LAMC1, ZNF674, CALU, PIM1, OR7D2, WHAMM, APBA3, ITGB1, DOCK1, H3-3B, ZNF829,
ZNF431, P2RX4, LINC02210, ZNF442, CCDC142, CALM3, IL12RB1, SSBP2, TLCD2, TCF23, PRKAB1, EBLN2, LMBR1L, ZNF8, AMD1P4, BCL2L2, CHFR, DAB2IP, ZNF850, ADGRD2, PTPA, NARF, NOMO2, FAM120A, FSTL1,
MRPS17P1, MOGAT3, IARS2, SPN, DEDD2, PSPHP1, TMEM105, RTN4, HEMK1, ZNF774, ZNF506, LRRC59, ZNF101, BTG1, WTIP, RRN3P1, MPV17L, ZNF665, CLSTN1, CHD2, PKM, MTO1, PCDHGA6, CCDC200, SERPINH1,
SEPTIN10, DPF2, FER1L5, ZNF345, TSLIG3A, ZNF891, CTNNA1, SMYD4, SLC27A4, VDAC1, PPP3R1, ZNF550, SLC12A8, KIF6, MCOLN1, GUSBP2, POLM, IPO5, RNF125, ACAP1, SLC25A45, PI4KAP2, ZNF417, PKP4, WDR73,
TIMP2, PTGES3L, RHBG, TSPAN9, HCAR1, MAP3K14, METTL21A, BCAS4, SCIMP, SPDYE2, MYO1C, HELB, SLC35E3, SPACA6, KRT42P, ST3GAL2, ZNF556, MSH5, FCHO1, CD37, PPP5D1P, INPP5A, PLA2G4C, FAM221A, CTHRC1P1,
CCDC88B, PLA2G4B, ROCK2, RCE1, PSPH, ZNF426, RP1L1, ALKBH6, VCL, KIF1C, MTPN, TEAD1, PARP6, PSD4, FCAR, EPC1, ZNF568, CSRNP1, ZBTB25, ANKS3, GFOD2, ZNF529, CCDC57, CLK3, HSPD1,
EPB41L2, ZNF620, ZNF574, TPM4, TCEANC2, FKBP9, NMNAT1, ANTXR1, ITGAV, MPPE1, CAVIN1, MNT, SPARC, SLC3A2, SLC25A33, ACLY, DGAT2L7P, CARM1, IER2, PCDHGA8, ZNF716, ZNF99, CDK10, PRDX6, AGMAT,
MAGIX, SEPTIN8, ZNF619, CCDC125, ZNF419, RASEF, NLRC3, CENPB, KIR3DX1, SPDYE3, SSR3, ERVK3-1, MAPKAPK5, CROCCP2, DDR2, CBFA2T2, RHOH, ARHGEF25, SLFN12L, ADGRE2, MYOF, NICN1, SLC66A1, ATF3, WASH6P,
JUNB, CRTAP, USHBP1, MED17, USE1, OPA3, ZDHHC24, TYW5, TLN2, FKBP10, CKAP4, GTF2IP7, PGBD4, PDIA6, SEPTIN14, INPP5D, SEPTIN2, EFR3A, RAF1, RPAIN, CGAS, STMND1, PNRC1, CAV1, CYP27C1,
LHFPL5, LMAN1, PARVA, SCAND2P, NT5DC4, LY9, SERBP1, PRKAR1B, SPSB3, MARVELD1, LUC7L, SNX12, ZNF707, IZUMO2, ARRDC2, AP1S1, TAF8, PRPF19, SPRYD4, RASGRP3, SPINK9, HRH4, STAG3L1, PDCD6IPP2, NFKBIA
